Relations of Homo sapiens CDHR1 in MSigDB transcription factor motif sets, through Pathway Commons

CDHR1 has its expression controlled by ESRRA; RORA; SF1.